aggrephagy
Drosophila melanogaster, Gene Ontology annotations

The selective degradation of protein aggregates by macroautophagy.

Identifier: GO:0035973
Parent terms: is a macroautophagy
Aspect: biological process
Evidence codes: IBA biological aspect of ancestor

Genes annotated directly: involved in, IBA (4):
Atg4b, Atg4a, ref(2)P, Atg5
